Organism: Homo sapiens
Source: Enrichr library Rummagene signatures
Set type: gene sets mined from supplementary tables of open-access papers
Resource: https://rummagene.com/

Labelled up (18):
ENG TINAGL1 CAV2 SERPING1 HNF1B ITGA5 TPM1 SOX4 TRPC4AP CCN2 EDN1 STAT6 CASP1 TGIF1 ZNF217 TSPO MYOF DEFB1

Gene list: PMC7471622-mmc6.xlsx-up Or Down Age Toddler adult-Unnamed 1
Study: PMC7471622
